Relations of Homo sapiens CNTNAP5 in curated interaction databases, through Pathway Commons

CNTNAP5 interacts with H1-1 (IntAct/BioGRID) [PMID 30021884]; ZNF620 (BioGRID) [PMID 33961781].